# Ganglion Development (GO:0061548)

Organism: Homo sapiens
Source: Enrichr library GO Biological Process 2026
Set type: genes annotated to a Gene Ontology biological process
Resource: http://www.geneontology.org/

Genes (12):
- ASCL1 (achaete-scute family bHLH transcription factor 1)
- CTNNB1 (catenin beta 1)
- FZD3 (frizzled class receptor 3)
- INSM1 (INSM transcriptional repressor 1)
- NRP1 (neuropilin 1)
- NRP2 (neuropilin 2)
- PHOX2B (paired like homeobox 2B)
- POU4F2 (POU class 4 homeobox 2)
- SEMA3A (semaphorin 3A)
- SEMA3F (semaphorin 3F)
- TUBB3 (tubulin beta 3 class III)
- UNC5C (unc-5 netrin receptor C)
